Relations of Homo sapiens DDX5 in MSigDB transcription factor motif sets, through Pathway Commons

DDX5 has its expression controlled by EGR1; ELK1; FOXF2; FOXN1; FOXO1; GABPA; GABPB1; GABPB2; GTF2A1; GTF2A2; GTF3A; HLF; HNF1A; HOXA4; LEF1; MAZ; MYC; NFIL3; PRRX2; REPIN1; SP1.